# STAT4

Organism: Homo sapiens
Source: Enrichr library Transcription Factor PPIs
Set type: proteins that physically interact with the named protein or belong to its complex

Genes (28):
PIAS3 PRKCD PIAS4 IFNG ZNF467 CREBBP CISH IFNAR2 JAK1 FHL1 PIAS1 STAT3 IRF9 IFNAR1 JAK3 MAPK9 IFNGR1 JUN PIAS2 TYK2 IL12RB2 IL12RB1 NMI MAPK14 GSK3B
MAP2K6 ETV5 EP300
